Disease: Joubert syndrome 7
Species: Homo sapiens
Database: Rat Genome Database disease ontology annotations
Description: A Joubert syndrome that has material basis in mutation in the RPGRIP1L gene on chromosome 16q12.2.
Identifier: DOID:0111002
Synonyms: JBTS7
Parent terms: is a Joubert syndrome; is a intellectual disability; is a ocular motility disease; is a cystic kidney disease; is a Ataxia
Evidence codes: EXP inferred from experiment; IAGP association of genotype and phenotype; ISS sequence or structural similarity

Genes annotated directly (3):
- PKD2 (polycystin 2, transient receptor potential cation channel): IAGP from ClinVar PMID:11968093
- RPGRIP1 (RPGR interacting protein 1): IAGP from ClinVar
- RPGRIP1L (RPGRIP1 like): EXP from CTD; IAGP from ClinVar; IAGP from OMIM; 10 more
